Cell type: Plasmacytoid dendritic cell(pDC), Nasopharynx, Nasopharyngeal Cancer
Species: Homo sapiens
Database: CellMarker 2.0
Cell Ontology: CL:0000784
Papers: Single-cell transcriptomics reveals regulators underlying immune cell diversity and immune subtypes associated with prognosis in nasopharyngeal carcinoma. Cell research 2020 (PMID 32686767)
Tissue: Nasopharynx
Condition: Nasopharyngeal Cancer

Marker genes (44):
- ALOX5AP (arachidonate 5-lipoxygenase activating protein): experiment (PMID 32686767)
- APP (amyloid beta precursor protein): experiment (PMID 32686767)
- BCL11A (BCL11 transcription factor A): experiment (PMID 32686767)
- C12orf75 (chromosome 12 open reading frame 75): experiment (PMID 32686767)
- CCDC186 (coiled-coil domain containing 186): reported as C10orf118; experiment (PMID 32686767)
- CCDC50 (coiled-coil domain containing 50): experiment (PMID 32686767)
- CLEC4C (C-type lectin domain family 4 member C): experiment (PMID 32686767)
- CLIC3 (CLIC family member 3): experiment (PMID 32686767)
- CYB561A3 (cytochrome b561 family member A3): experiment (PMID 32686767)
- GAPT (GRB2 binding adaptor protein, transmembrane): experiment (PMID 32686767)
- GZMB (granzyme B): experiment (PMID 32686767)
- HIGD1A (HIG1 hypoxia inducible domain family member 1A): experiment (PMID 32686767)
- IDH3A (isocitrate dehydrogenase (NAD(+)) 3 catalytic subunit alpha): experiment (PMID 32686767)
- IL3RA (interleukin 3 receptor subunit alpha): experiment (PMID 32686767)
- IRF7 (interferon regulatory factor 7): experiment (PMID 32686767)
- ITM2C (integral membrane protein 2C): experiment (PMID 32686767)
- JCHAIN (joining chain of multimeric IgA and IgM): reported as IGJ; experiment (PMID 32686767)
- LAMP5 (lysosome associated membrane protein 5): experiment (PMID 32686767)
- LILRA4 (leukocyte immunoglobulin like receptor A4): experiment (PMID 32686767)
- LRRC26 (leucine rich repeat containing 26): experiment (PMID 32686767)
- LTB (lymphotoxin beta): experiment (PMID 32686767)
- MAP1A (microtubule associated protein 1A): experiment (PMID 32686767)
- MPEG1 (macrophage expressed 1): experiment (PMID 32686767)
- MZB1 (marginal zone B and B1 cell specific protein): experiment (PMID 32686767)
- NUCB2 (nucleobindin 2): experiment (PMID 32686767)
- OFD1 (OFD1 centriole and centriolar satellite protein): experiment (PMID 32686767)
- PLAC8 (placenta associated 8): experiment (PMID 32686767)
- PLD4 (phospholipase D family member 4): experiment (PMID 32686767)
- PPP1R14B (protein phosphatase 1 regulatory inhibitor subunit 14B): experiment (PMID 32686767)
- PTCRA (pre T cell antigen receptor alpha): experiment (PMID 32686767)
- PTGDS (prostaglandin D2 synthase): experiment (PMID 32686767)
- PTPRS (protein tyrosine phosphatase receptor type S): experiment (PMID 32686767)
- SCT (secretin): experiment (PMID 32686767)
- SEC61B (SEC61 translocon subunit beta): experiment (PMID 32686767)
- SELL (selectin L): experiment (PMID 32686767)
- SLC15A4 (solute carrier family 15 member 4): experiment (PMID 32686767)
- SMPD3 (sphingomyelin phosphodiesterase 3): experiment (PMID 32686767)
- SPCS1 (signal peptidase complex subunit 1): experiment (PMID 32686767)
- SPIB (Spi-B transcription factor): experiment (PMID 32686767)
- TCF4 (transcription factor 4): experiment (PMID 32686767)
- TCL1A (TCL1 family AKT coactivator A): experiment (PMID 32686767)
- TRAF4 (TNF receptor associated factor 4): experiment (PMID 32686767)
- TSPAN13 (tetraspanin 13): experiment (PMID 32686767)
- UGCG (UDP-glucose ceramide glucosyltransferase): experiment (PMID 32686767)
